slit diaphragm
Homo sapiens, Harmonizome dataset COMPARTMENTS Text-mining Protein Localization Evidence Scores

A specialized cell-cell junction found between the interdigitating foot processes of the glomerular epithelium (the podocytes) in the vertebrate kidney, which is adapted for facilitating glomerular filtration. (Gene Ontology, GO_0036057)

Set type: cellular component
Association: protein-cellular component associations from automated text-mining of biomedical literature
Measurement: association by text-mining

Genes (98):
NPHS1, NPHS2, CD2AP, KIRREL1, ACTN4, SYNPO, TRPC6, TJP1, KIRREL2, LMX1B, KIRREL3, DDN, WT1, IGSF5, SOX12, ALB, WTIP, RALGPS1, FYN, MAGI1, SH2D4A, LRP2, PLCE1, SMPDL3B, PLEKHH2,
ACE, STOM, PODXL, EFNB1, PLXNA1, RARA, RASSF6, FAT1, SH2D5, SEMA3A, KCTD7, ARL4C, VEGFA, SDK1, MAFB, TRPM6, MAGI2, CMIP, CASK, IQGAP1, VASH1, ILK, CLIC5, MYH9, SV2B,
TCF21, CRIM1, ZHX1, SEMA3B, CTTN, VANGL2, ABRA, RBBP7, SRC, PARD6A, RAPGEF2, CTSL, EZR, AMOTL1, AKT1, PLA2R1, COX6C, STS, PLXNA2, CXADR, PICK1, S100A4, PDSS2, EHD3, MYO1E,
TNS2, MYO1C, XPR1, THY1, COL4A5, TGFB1, KCNMA1, CFL1, CMAS, SRA1, CLDN6, SOX11, CTNND1, COL4A3, LRRC7, INF2, VDR, IFITM2, SOX4, MAF1, LAMB2, SMARCAL1, PHB1
